perineuronal net
Homo sapiens, Harmonizome dataset GO Cellular Component Annotations 2023

A dense extracellular matrix (ECM) structure that forms around many neuronal cell bodies and dendrites late in development and is responsible for synaptic stabilization in the adult brain. (Gene Ontology, GO_0072534)

Link: http://amigo.geneontology.org/amigo/term/GO:0072534
Set type: cellular component
Association: gene-cellular component associations from curated gene annotations
Measurement: association by literature curation

Genes (9):
HAPLN1, HAPLN3, VCAN, BCAN, TNR, HAPLN4, HAPLN2, NCAN, ACAN
